Organism: Homo sapiens
Source: Harmonizome dataset GAD Gene-Disease Associations
Set type: disease
Association: gene-disease associations curated from genetic association studies
Measurement: genetic association by data aggregation from genome-wide association and other genetic association studies

Genes (12):
- HLA-DRB1 (major histocompatibility complex, class II, DR beta 1)
- AGTR1 (angiotensin II receptor type 1)
- CFTR (CF transmembrane conductance regulator)
- IFNA10 (interferon alpha 10)
- LTA (lymphotoxin alpha)
- IFNG (interferon gamma)
- TNF (tumor necrosis factor)
- CCR5 (C-C motif chemokine receptor 5)
- HLA-DQB1 (major histocompatibility complex, class II, DQ beta 1)
- ACE (angiotensin I converting enzyme)
- IFNA17 (interferon alpha 17)
- PTGS2 (prostaglandin-endoperoxide synthase 2)

Gene set: sarcoidosis, pulmonary
